Organism: Mus musculus
Source: MSigDB 2026.2.Mm, GO biological process

Members (30):
Adora2a, Alb, Bmal1, Bmal2, Btrc, Casp1, Clock, Fbxw11, Ghrh, Ghrhr, Ghrl, Kat5, Mtnr1b, Nkx2-1, Nlgn1, Nps, Nr1d1, Opn4, Pmch, Prkg1, Ptger1, Ptger2, Ptger3, Ptger4, Rora,
Rorc, Thrap3, Timeless, Uts2, Uts2r

Gene set: GOBP_POSITIVE_REGULATION_OF_CIRCADIAN_RHYTHM
positive regulation of circadian rhythm
Exact source: GO:0042753
